# ZNF485 (zinc finger protein 485)

Organism: Homo sapiens
Source: ChEA3 tissue library, lung
Content: genes co-expressed with the factor in samples of this tissue

Co-expressed genes (300):
ATP5PD, SEC22A, BRIX1, TTI2, H2AC12, TUBD1, SGO1, H3C13, H4C1, RP11-638I2.10, ALKBH2, H4C9, MARCKSL1P2, H3P4, ZNF277, AC098614.2, ZNF781, H2BC3, RTCA, H4C11, PLEKHJ1, H2AC4, H4C2, ARGFXP1, CENPN,
PTCH2, H3C12, AKIP1, H3C15, H3C14, WDR31, OSBPL10, ZNF408, ZNF638, FKRP, OR51E2, CTC-487M23.8, TMEM120B, H2AC7, HMOX2, MAPK12, ARGFX, SATB2, GNPTAB, H2AC15, SIAE, MYL11, CCL16, H4C13, RPL26P35,
BLTP3A, BLCAP, C5orf63, TSPAN10, LGR6, CDC5L, ARL4AP1, ZNF3, KIAA0586, ISCA1, CTC1, RPL7L1, TRMT5, SHF, S1PR3, MICA, H2BC10, PCID2, FASTKD4, MTND4LP7, PRMT7, XYLT2, YEATS2, SKP2, TAF1D,
USE1, RAD51AP2, INTS10, PLCD4, U91328.2, MTND3P23, RHNO1, AC003006.7, MAPK9, H2BC11, NDUFS7, LASP1NB, AZU1, TMEM107, GTF2IRD2, ZFR2, H2BC17, OAZ3, ZSCAN5A, RP11-326C3.4, AC002314.4, FBXL22, EXOSC2, E2F3P2, CHAF1B,
NPHP1, H2AC21, DLGAP5, GEMIN2, DEF8, SAAL1, RPL9P30, ANKRD30B, CDC25C, KRT18P41, RP3-426I6.2, ZNF623, ST8SIA1, MEIG1, H2BC5, KY, CYCSP24, NDUFB1, H4C14, DBP, DDX19A, NUGGC, RPP38, RANBP1, TERF1P4,
RP11-436H11.1, H4C5, GTF3C5, HES7, DAGLB, VENTX, BOLA2P2, H4C6, DACT3, PCDHGB8P, H2AC8, H2BP2, ZNF624, NOX5, SPAG7, VPS50, TNFRSF6B, NOL10, ZBED8L, PSPN, RBFA, RPL7P8, ARHGAP11B, TSTD3P, H2BC27P,
ZNF500, KCNMB4, RXYLT1, SNHG33, CTD-2560C21.1, DPP9, VTI1A, SEPTIN7P1, OXSM, H3C11, PPIAP28, H3C3, ATPSCKMT, POMZP3, NSUN5, H4C8, MRPL42, CPT2, ERCC8, EIF2B3, RP11-553N16.1, ACTR5, GPR4, LIN37, H3C7,
SBNO1, H3C1, ZNF561, ZNRD2, HINT3, ZNF569, H4C16, METTL15P1, RPLP1P13, RLIG1, C20orf144, NUDCD1, RP11-204M4.2, ZNF85, HLCS, SLC25A5P3, H2AC16, FIBP, TXNDC9, H4C15, BRAT1, POLR1B, L3HYPDH, ILKAP, MROH8,
AL590762.6, MRPS11, H4C4, BUB3, CCDC24, MKRN6P, EPHA3, CDK2AP2P1, TRUB2, PNCK, H2BC20P, GCSHP5, NARS2, MIGA1, PRKAG1, CYCSP55, H2BC2P, NGDN, TTLL13, NPAP1P3, AP000721.4, TTC4, CDIPTOSP, RP11-435F17.1, ZNF749,
H2BC12L, DTYMK, PRIM2, PFAS, RP11-3L10.3, TIMCC, CCDC179, DUSP12, CTD-2369P2.10, ADGRD2, UMPS, ZBTB35, RP11-119H12.5, AP5M1, MRPS31P4, NDRG3, AQR, RP11-111K18.1, EIF4A1, NGRN, DDX25, COQ9, BCS1L, POLE2, INTS9,
CYCSP45, RHEBP2, ZNF92, NIFK, H2BC8, TMEM31, CFAP20, MRPS9, TOE1, KRT8P14, SLIRP, GPR21, RP11-546B8.1, RP11-454P7.1, RP11-43F13.1, ADPRHL1, NUDT1, HNRNPA1P5, AMT, TDP1, AC092573.2, RP11-96L14.7, RP11-322L17.1, RPS12P2, ALG6,
MED20, CCNF, MDP1, CLP1, LRRC74BNL, ANAPC10, FANCD2, NDUFA11, ZNF90P3, H4C3, MTND2P38, CRCP, RPF2, PPIAP24, MRPS31, DKC1, DCAF13, COQ3, RP11-852E15.1, EIF6, HMGN2P30, RP11-260N14.1, BCCIP, GNPNAT1, HNRNPA1L2
